Organism: Homo sapiens
Source: ChEA3 tissue library, ovary
Content: genes co-expressed with the factor in samples of this tissue

Co-expressed genes (300):
ITGB2, ZNF75A, STAB1, MAPK9, FERMT3, IKZF1, PTK2B, LRP1, C1QC, JAK3, MMP9, FCGR2A, PSD4, LGALS9, CSF1R, SELPLG, LCP2, CYBC1, MAU2, WDR74, DOCK8, CSF2RB, ADCY9, ITGAL, SLC15A3,
SCAND3, HNRNPA1L3, AKNA, NLRC3, CD4, CD93, ARHGAP45, CSKMT, CTC1, TYMP, LIMD2, CST3, NOTCH1, H2BP1, TMC8, SLCO2B1, IRF8, PECAM1, HK3, MEF2C, MYO9B, CORO1A, TYROBP, MYO1G, PREX1,
TAGAP, TNFRSF14, LAPTM5, GMIP, SH2D3C, TIFAB, NLRC5, IGHG3, NRROS, PLEKHO2, TAF1D, LDLRAD4, RASSF4, HINT3, TNFRSF4, NOP56, LRRC25, BCL11B, ZAP70, PTPRCAP, TLE3, ATP2A3, IGLV1-51, KLHL6, CD37,
CDC5L, PTAFR, IGLL5, ADCY7, SETD1B, MNT, ACE, CYTH4, SASH3, RNPEPL1, CD68, RBM33, PRKD2, KANSL1, PLCB2, TENT5C, FBXL14, ARHGAP30, HES7, CIITA, MAST3, TMEM127, IGHA1, CLDN5, IL2RB,
FMNL1, TMEM107, ITGB7, BAZ2A, DOCK2, VEGFB, PIK3R5, DACT3, ABTB1, ARHGEF10L, TECPR1, CCDC88C, APLNR, CTBP1, KMT2B, GAK, TAPBPL, ZNF638, PSMB10, PRMT2IP, MZB1, WDFY4, UBA7, CD79A, SEPTIN1,
C1QB, KDM4B, H2BP2, IGHG2, D2HGDH, AC016739.2, ADA2, VWF, APOE, NAPSB, PLXNB2, MLLT6, TRAC, ALOX5, TBC1D22A, RAPGEF1, FTH1P2, TAPBP, TRBC1, PRR12, MEF2D, SIGLEC1, H6PD, NCKAP1L, NLRP1,
TMC5, IGHV1-46, PTGER4, LRP5, HLA-E, PLXND1, IGLV3-21, PLVAP, LRP10, WDR90, PCNX3, SEMA4A, SIAE, PRF1, FCGRT, LIMD1, NBEAL2, CPNE5, BANP, FMNL3, SIPA1, CCDC88B, CACNA1H, HBA1, RXRA,
GUK1, IL2RG, TRANK1, MLYCD, PNPLA6, RP5-877J2.1, H2AC18, CD22, MPEG1, NFAM1, ANKRD44, SPN, KLF13, C19orf48P, ZZEF1, THEMIS2, RCSD1, C1QA, FOXK1, SHANK3, DBP, IGKV1-39, NPEPL1, SLC45A4, ZNF710,
SLC22A20P, TRBC2, CCAR1, SBF1, FGR, UBAP2L, CHFR, RALGDS, GPR68, IGHG1, FBLN2, DENND3, OBSCN, ADAMTS2, CTSS, FCGR3A, KDM2B, GIMAP8, TRAF1, DYSF, ITGAX, MIB2, ADGRA2, CCL21, IGHG4,
WDR13, SDHAP2, IL16, SLC43A2, ZBTB12BP, ZNF652, PIK3CD, RP11-475C16.1, TBC1D10C, S1PR3, CXXC1, IGKV1-9, CD300LF, RENBP, CD163, HLX, IGKV3D-15, FBXW7, LILRB1, PARP10, IGHV4-59, FAM53B, GRK2, GIGYF1, CD38,
AXIN1, PLA2G2D, OR2I1, HDAC5, RAB11B, RARA, AC027682.1, RASAL3, MED16, WDR24, DERL3, NFATC1, SH3BP2, CTDSP1, CD27, NDUFS7, DLGAP3, SYNE3, LILRB4, SEMA4D, PDGFRB, ARHGAP9, ACP5, MRNIP, ELL,
HCLS1, GGA2, CORO7, EHMT1, CD53, NCF4, RNH1, GNAI2, FOXN3, INPP5D, CD3E, IGKV2D-28, ADAM8, LMTK1, TMEM204, PLXNC1, LAIR1, MAP4K1, BGN, NCOR2, AC013264.1, KCNC4, KLHL26, MAN2B1, STX11

Transcription factor: STAT5A (signal transducer and activator of transcription 5A)
